Organism: Macaca mulatta
Source: Gene Ontology annotations
Aspect: cellular component
Evidence codes: IBA biological aspect of ancestor; IEA electronic annotation

Genes annotated directly (5):
- ERCC2 (ERCC excision repair 2, TFIIH core complex helicase subunit): part of, IEA
- MNAT1 (MNAT1 component of CDK activating kinase): part of, IEA; IBA
- CDK7 (cyclin dependent kinase 7): part of, IEA
- CCNH (cyclin H): part of, IEA
- GTF2H3: part of, IEA; IBA

Genes annotated directly: part of, IBA; IEA (4):
ERCC3 GTF2H1 GTF2H4 GTF2H5

Further genes annotated to more specific terms (1):
- GTF2H2

GO term: transcription factor TFIIH holo complex
A complex that is capable of kinase activity directed towards the C-terminal Domain (CTD) of the largest subunit of RNA polymerase II and is essential for initiation at RNA polymerase II promoters in vitro. It is composed of the core TFIIH complex and the TFIIK complex.
Identifier: GO:0005675
Synonyms: cyclin-dependent protein kinase activating kinase holoenzyme complex; holo TFIIH complex
Parent terms: is a nuclear cyclin-dependent protein kinase holoenzyme complex; is a carboxy-terminal domain protein kinase complex; is a RNA polymerase II transcription regulator complex; part of RNA polymerase II, holoenzyme
Child terms with annotated genes: core TFIIH complex portion of holo TFIIH complex (3); transcription factor TFIIK complex (3)
